Gene set: PMC3119055__F4
Species: Homo sapiens
Database: Harmonizome dataset PFOCR Pathway Figure Associations 2023
Description: Gene Expression Profiling of Preovulatory Follicle in the Buffalo Cow: Effects of Increased IGF-I Concentration on Periovulatory Events (Pathway Figure Optical Character Recognition, )
Study: PMC3119055
Link: https://pfocr.wikipathways.org/figures/PMC3119055__F4.html
Set type: pathway

Genes (12):
DBI EGFR FHL2 FOXO1 FRZB IGF2R IGFBP2 IGFBP3 PAPPA PLAT PLAU RGS16
